Disease: T-cell immunodeficiency, congenital alopecia, and nail dystrophy
Species: Homo sapiens
Database: Rat Genome Database disease ontology annotations
Description: A severe combined immunodeficiency characterized by congenital alopecia, severe T-cell immunodeficiency, and ridging, pitting or curving of all nails that has material basis in homozygous mutation in the FOXN1 gene on chromosome 17q11-q12.
Identifier: DOID:0060769
Synonyms: alymphoid cystic thymic dysgenesis; congenital alopecia and nail dystrophy associated with severe functional T-cell immunodeficiency; Pignata Guarino syndrome; severe T-cell immunodeficiency-congenital alopecia-nail dystrophy syndrome; winged helix deficiency
Parent terms: is a autosomal recessive disease; is a physical disorder; is a nail disease; is a severe combined immunodeficiency; is a alopecia
Evidence codes: EXP inferred from experiment; IAGP association of genotype and phenotype; ISS sequence or structural similarity

Genes annotated directly (1):
- FOXN1 (forkhead box N1): EXP from CTD; IAGP from ClinVar; IAGP from OMIM; 8 more
